Organism: Homo sapiens
Source: Enrichr library lncHUB lncRNA Co-Expression
Set type: genes whose expression correlates most with the named gene across public RNA-seq samples
Resource: https://amp.pharm.mssm.edu/lnchub/

Genes (100):
AGBL3, AGBL5, ANAPC16, ANKRD6, ATP5IF1, ATP5MG, ATP5PF, ATRAID, B9D1, BDH2, BEX2, BNIP3, CAMTA1, CCDC148, CCDC28A, CDH6, CFAP36, CFAP68, CFAP91, CFAP96, CIART, COX7C, CUTA, CWC15, DBP,
DEMA1, DPCD, DRC4, DXO, DYNC2LI1, EMX2, EPB41L4A, FBXO17, FOLR1, FUZ, GAL3ST1, GALNT14, GNPTG, HCFC1R1, HDDC2, HIGD2A, HMGN3, IFT22, IFTAP, INO80B-WBP1, IRAK1BP1, ISCU, ITM2B, KANSL1L, KLHL14,
LAMTOR5, LIAT1, LMBRD1, LYRM2, MAP3K12, MORN2, MPV17, MRPL33, MYL6B, NBDY, NDUFA5, NDUFB4, NDUFB8, NDUFC1, NME5, NME7, NPHP1, OBSL1, ORC3, ORC4, OSGEPL1, OST4, PAX8, PBX2, PFDN1,
PFDN5, PIH1D2, PNRC1, PREPL, PTH2R, RNASEK, RNASEK-C17orf49, RNF5, RNLS, RSPH14, SDHAF4, SMIM30, SMIM8, SNHG32, SPAG7, STK33, TCTN1, TMEM139, TMEM14B, TMEM242, TRMT112, UBXN6, UQCRB, ZBED11, ZMYND12

Gene set: HMGN3-AS1
